GO term: calcium activated phospholipid scrambling
Species: Homo sapiens
Database: Gene Ontology annotations
Description: The movement of a population of phospholipid molecules from one leaflet of the plasma membrane bilayer to the opposite leaflet as a result of a calcium stimulus.
Identifier: GO:0061588
Parent terms: is a plasma membrane phospholipid scrambling
Child terms with annotated genes: calcium activated phosphatidylserine scrambling (3); calcium activated phosphatidylcholine scrambling (2)
Aspect: biological process
Evidence codes: IBA biological aspect of ancestor; IEA electronic annotation

Genes annotated directly (3):
- ANO7 (anoctamin 7): involved in, IBA
- STXBP1 (syntaxin binding protein 1): involved in, IEA
- SYT1 (synaptotagmin 1): involved in, IEA

Further genes annotated to more specific terms (3):
- PLSCR4 (phospholipid scramblase 4)
- ANO6 (anoctamin 6)
- ANO9 (anoctamin 9)
